MBNL1 (Homo sapiens): relations recorded in MSigDB transcription factor motif sets

MBNL1 has its expression controlled by AHR; AR; ARNT; ATF2; ATF3; CDC5L; CDX2; CEBPA; CEBPB; CEBPD; CUX1; DBP; DDIT3; E4F1; ETS2; FOXF2; FOXN1; FOXO3; FOXO4; GABPA; GABPB2; GATA1; GATA3; GATA4; GCM1.
MBNL1 has its expression controlled by GFI1; HAND1; HMGA1; HNF1A; HOXA9; IRF1; LEF1; LHX3; LMO2; MAX; MECOM; MEIS1; MYC; MYOD1; MYOG; NF1; NR3C1; ONECUT1; PAX2; PAX4; PAX6; PBX1; PDX1; POU2F1; POU3F2.
MBNL1 has its expression controlled by POU6F1; PRRX2; REPIN1; SMAD1; SRF; STAT4; STAT5A; STAT6; TP53; VSX1; ZEB1; ZIC1; ZNF384.